Organism: Mus musculus
Source: Enrichr library miRTarBase 2017
Set type: experimentally supported targets of a microRNA
Resource: http://mirtarbase.mbc.nctu.edu.tw/

Genes (24):
- Atp2a2 (ATPase, Ca++ transporting, cardiac muscle, slow twitch 2)
- Atp2b1 (ATPase, Ca++ transporting, plasma membrane 1)
- Bach2 (BTB and CNC homology, basic leucine zipper transcription factor 2)
- C15ORF62
- Crkl (Crk like proto-oncogene, adaptor protein)
- Cyld (CYLD lysine 63 deubiquitinase)
- Dlgap1 (DLG associated protein 1)
- Fbxo32 (F-box protein 32)
- Gpi1 (glucose-6-phosphate isomerase 1)
- Hdac3 (histone deacetylase 3)
- Hk2 (hexokinase 2)
- Hoxb9 (homeobox B9)
- Lhfpl3 (lipoma HMGIC fusion partner-like 3)
- Mbtps2 (membrane-bound transcription factor peptidase, site 2)
- Moap1 (modulator of apoptosis 1)
- Myo1c (myosin IC)
- Nol3 (nucleolar protein 3 (apoptosis repressor with CARD domain))
- Nxpe2 (neurexophilin and PC-esterase domain family, member 2)
- Pbld1 (phenazine biosynthesis-like protein domain containing 1)
- Plet1 (placenta expressed transcript 1)
- Syt13 (synaptotagmin XIII)
- Tacc2 (transforming, acidic coiled-coil containing protein 2)
- Tceal8 (transcription elongation factor A (SII)-like 8)
- Tspan13 (tetraspanin 13)

Gene set: mmu-miR-384-3p
